Gene list: GOBP_PROGRAMMED_CELL_DEATH_IN_RESPONSE_TO_REACTIVE_OXYGEN_SPECIES
Species: Mus musculus
Database: MSigDB 2026.2.Mm, GO biological process
Description: programmed cell death in response to reactive oxygen species
Exact source: GO:0097468

Members (22):
- Akt1 (Akt serine/threonine kinase 1)
- Car3
- Ddr2 (discoidin domain receptor family, member 2)
- Endog (endonuclease G)
- Ep300 (E1A binding protein p300)
- Foxa1 (forkhead box A1)
- Foxo3 (forkhead box O3)
- Foxp1 (forkhead box P1)
- Glrx (glutaredoxin)
- Hgf (hepatocyte growth factor)
- Hk3 (hexokinase 3)
- Hsph1 (heat shock 105kDa/110kDa protein 1)
- Map2k4 (mitogen-activated protein kinase kinase 4)
- Met (met proto-oncogene, receptor tyrosine kinase)
- Park7 (Parkinson disease (autosomal recessive, early onset) 7)
- Pawr (pro-apoptotic WT1 regulator)
- Pdcd10 (programmed cell death 10)
- Pink1 (PTEN induced putative kinase 1)
- Pjvk (pejvakin)
- Rack1 (receptor for activated C kinase 1)
- Stk25 (serine/threonine kinase 25 (yeast))
- Trap1 (TNF receptor-associated protein 1)
